Organism: Escherichia coli K-12
Source: Gene Ontology annotations
Aspect: molecular function
Evidence codes: IBA biological aspect of ancestor; IDA direct assay

Genes annotated directly (2):
- lacY: enables, IDA PMID:12893935; IBA
- hcaT (putative 3-phenylpropionate transporter): enables, IBA

GO term: lactose binding
Binding to lactose, a disaccharide of glucose and galactose, the carbohydrate of milk.
Identifier: GO:0030395
Parent terms: is a disaccharide binding
